# lamellar body

Organism: Bos taurus
Source: Gene Ontology annotations
Aspect: cellular component
Evidence codes: IEA electronic annotation

A membrane-bounded organelle, specialized for the storage and secretion of various substances (surfactant phospholipids, glycoproteins and acid phosphates) which are arranged in the form of tightly packed, concentric, membrane sheets or lamellae. Has some similar properties to, but is distinct from, a lysosome.

Genes annotated directly (1):
- ABCA3 (ATP binding cassette subfamily A member 3): located in, IEA

Further genes annotated to more specific terms (9):
KLK7, KLK5, SFTPB, NAPSA, SFTPC, ABCA12, CTSH, SPINK5, TMEM63B

Identifier: GO:0042599
Synonyms: lamellar granule; membrane-coating granule
Parent terms: is a secretory granule
Child terms with annotated genes: alveolar lamellar body (6); epidermal lamellar body (4); lamellar body membrane (3)
